# regulation of transforming growth factor beta receptor signaling pathway

Organism: Homo sapiens
Source: Gene Ontology annotations
Aspect: biological process
Evidence codes: IBA biological aspect of ancestor; IDA direct assay; IEA electronic annotation; IEP expression pattern; IMP mutant phenotype; ISS sequence or structural similarity; NAS non-traceable author statement; TAS traceable author statement

Any process that modulates the frequency, rate or extent of activity of any TGF-beta receptor signaling pathway.

Genes annotated directly (12):
- CEP128 (centrosomal protein 128): involved in, IMP PMID:29514088
- DKK3 (dickkopf Wnt signaling pathway inhibitor 3): involved in, NAS PMID:24431302
- ENG (endoglin): involved in, IDA PMID:15702480
- IL17F (interleukin 17F): involved in, IDA PMID:11591732
- ITGA3 (integrin subunit alpha 3): involved in, IMP PMID:24621570
- LTBP4 (latent transforming growth factor beta binding protein 4): involved in, TAS PMID:9660815
- SMAD2 (SMAD family member 2): involved in, IMP PMID:14555988
- SMAD7 (SMAD family member 7): involved in, IEA
- SMURF2 (SMAD specific E3 ubiquitin protein ligase 2): involved in, NAS PMID:11158580
- SOX11 (SRY-box transcription factor 11): involved in, IEP PMID:20624318
- TRIM33 (tripartite motif containing 33): involved in, IDA PMID:19135894
- ZNF703 (zinc finger protein 703): involved in, IDA PMID:21337521; IEA

Genes annotated directly: involved in, IBA (4):
GLG1, NREP, TGFBR3, TGFBR3L

Genes annotated directly: involved in, ISS; IEA (4):
- PALS1 (protein associated with LIN7 1, MAGUK p55 family member)
- FOLR1 (folate receptor alpha)
- LATS2 (large tumor suppressor kinase 2)
- LATS1 (large tumor suppressor kinase 1)

Shown not to apply (1):
- BCL9 (BCL9 transcription coactivator): involved in, IMP PMID:19328798

Further genes annotated to more specific terms (144):
- ADAM17 (ADAM metallopeptidase domain 17)
- ADAMTSL2 (ADAMTS like 2)
- ADISSP (adipose secreted signaling protein)
- ARID4A (AT-rich interaction domain 4A)
- ARID4B (AT-rich interaction domain 4B)
- ASPN (asporin)
- BAMBI (BMP and activin membrane bound inhibitor)
- BCL9L (BCL9 like)
- BMP2 (bone morphogenetic protein 2)
- BRMS1 (BRMS1 transcriptional repressor and anoikis regulator)
- BRMS1L (BRMS1 like transcriptional repressor)
- CD109 (CD109 molecule)
- CDH3 (cadherin 3)
- CDKN1C (cyclin dependent kinase inhibitor 1C)
- CDKN2B (cyclin dependent kinase inhibitor 2B)
- CIDEA (cell death inducing DFFA like effector a)
- CILP (cartilage intermediate layer protein)
- CITED1 (Cbp/p300 interacting transactivator with ED-rich tail 1)
- CITED2 (Cbp/p300 interacting transactivator with ED-rich tail 2)
- CREBBP (CREB binding lysine acetyltransferase)
- DAND5 (DAN domain BMP antagonist family member 5)
- EID2 (EP300 interacting inhibitor of differentiation 2)
- EMILIN1 (elastin microfibril interfacer 1)
- EP300 (EP300 lysine acetyltransferase)
- FAM89B (family with sequence similarity 89 member B)
- FBN1 (fibrillin 1)
- FBN2 (fibrillin 2)
- FERMT1 (FERM domain containing kindlin 1)
- FKBP1A (FKBP prolyl isomerase 1A)
- FLCN (folliculin)
- GDF15 (growth differentiation factor 15)
- GIPC1 (GIPC PDZ domain containing family member 1)
- GOT1 (glutamic-oxaloacetic transaminase 1)
- HDAC1 (histone deacetylase 1)
- HDAC2 (histone deacetylase 2)
- HIPK2 (homeodomain interacting protein kinase 2)
- HSP90AB1 (heat shock protein 90 alpha family class B member 1)
- HSPA1A (heat shock protein family A (Hsp70) member 1A)
- HTRA3 (HtrA serine peptidase 3)
- HTRA4 (HtrA serine peptidase 4)
- IL17RD (interleukin 17 receptor D)
- ING1 (inhibitor of growth family member 1)
- ING2 (inhibitor of growth family member 2)
- INTS9 (integrator complex subunit 9)
- LDLRAD4 (low density lipoprotein receptor class A domain containing 4)
- LEMD3 (LEM domain containing 3)
- LRG1 (leucine rich alpha-2-glycoprotein 1)
- LRRC32 (leucine rich repeat containing 32)
- MEN1 (menin 1)
- MIR101-1 (microRNA 101-1)
- MIR106A (microRNA 106a)
- MIR140 (microRNA 140)
- MIR142 (microRNA 142)
- MIR145 (microRNA 145)
- MIR15B (microRNA 15b)
- MIR17 (microRNA 17)
- MIR181A2 (microRNA 181a-2)
- MIR18A (microRNA 18a)
- MIR199A1 (microRNA 199a-1)
- MIR19A (microRNA 19a)
- MIR19B1 (microRNA 19b-1)
- MIR204 (microRNA 204)
- MIR20A (microRNA 20a)
- MIR21 (microRNA 21)
- MIR27B (microRNA 27b)
- MIR29B1 (microRNA 29b-1)
- MIR302B (microRNA 302b)
- MIR30B (microRNA 30b)
- MIR323A (microRNA 323a)
- MIR342 (microRNA 342)
- MIR361 (microRNA 361)
- MIR372 (microRNA 372)
- MIR373 (microRNA 373)
- MIR376C (microRNA 376c)
- MIR424 (microRNA 424)
- MIR490 (microRNA 490)
- MIR497 (microRNA 497)
- MIR498 (microRNA 498)
- MIR520C (microRNA 520c)
- MIR9-1 (microRNA 9-1)
- MIR93 (microRNA 93)
- MIR98 (microRNA 98)
- MIRLET7A1 (microRNA let-7a-1)
- MIRLET7B (microRNA let-7b)
- MIRLET7F1 (microRNA let-7f-1)
- MIRLET7G (microRNA let-7g)
- MTMR4 (myotubularin related protein 4)
- MYOCD (myocardin)
- NKX2-1 (NK2 homeobox 1)
- NRROS (negative regulator of reactive oxygen species)
- OGT (O-linked N-acetylglucosamine (GlcNAc) transferase)
- OVOL2 (ovo like zinc finger 2)
- PBLD (phenazine biosynthesis like protein domain containing)
- PDPK1 (3-phosphoinositide dependent protein kinase 1)
- PEG10 (paternally expressed 10)
- PIN1 (peptidylprolyl cis/trans isomerase, NIMA-interacting 1)
- PMEPA1 (prostate transmembrane protein, androgen induced 1)
- PPARA (peroxisome proliferator activated receptor alpha)
- PPARG (peroxisome proliferator activated receptor gamma)
- PPM1A (protein phosphatase, Mg2+/Mn2+ dependent 1A)
- PRDM16 (PR/SET domain 16)
- RBBP4 (RB binding protein 4, chromatin remodeling factor)
- RBBP7 (RB binding protein 7, chromatin remodeling factor)
- RNF111 (ring finger protein 111)
- SAP130 (Sin3A associated protein 130)
- SAP30 (Sin3A associated protein 30)
- SAP30L (SAP30 like)
- SDCBP (syndecan binding protein)
- SIN3A (SIN3 transcription regulator family member A)
- SINHCAF (SIN3-HDAC complex associated factor)
- SIRT1 (sirtuin 1)
- SKI (SKI proto-oncogene)
- SKIL (SKI like proto-oncogene)
- SKOR2 (SKI family transcriptional corepressor 2)
- SLC2A10 (solute carrier family 2 member 10)
- SMAD4 (SMAD family member 4)
- SMAD6 (SMAD family member 6)
- SMURF1 (SMAD specific E3 ubiquitin protein ligase 1)
- SNW1 (SNW domain containing 1)
- SNX25 (sorting nexin 25)
- SNX6 (sorting nexin 6)
- SPRED1 (sprouty related EVH1 domain containing 1)
- SPRED2 (sprouty related EVH1 domain containing 2)
- SPRED3 (sprouty related EVH1 domain containing 3)
- SPRY1 (sprouty RTK signaling antagonist 1)
- SPRY2 (sprouty RTK signaling antagonist 2)
- STK11 (serine/threonine kinase 11)
- STRAP (serine/threonine kinase receptor associated protein)
- STUB1 (STIP1 homology and U-box containing protein 1)
- SUDS3 (SIN3A corepressor complex component SDS3)
- TET1 (tet methylcytosine dioxygenase 1)
- TGFB1I1 (transforming growth factor beta 1 induced transcript 1)
- THBS1 (thrombospondin 1)
- TSC22D1 (TSC22 domain family member 1)
- TWSG1 (twisted gastrulation BMP signaling modulator 1)
- USP15 (ubiquitin specific peptidase 15)
- VASN (vasorin)
- VEPH1 (ventricular zone expressed PH domain containing 1)
- WFIKKN1 (WAP, follistatin/kazal, immunoglobulin, kunitz and netrin domain containing 1)
- WFIKKN2 (WAP, follistatin/kazal, immunoglobulin, kunitz and netrin domain containing 2)
- XBP1 (X-box binding protein 1)
- ZBTB7A (zinc finger and BTB domain containing 7A)
- ZEB2 (zinc finger E-box binding homeobox 2)
- ZNF451 (zinc finger protein 451)

Identifier: GO:0017015
Synonyms: regulation of TGF-beta receptor signaling pathway; regulation of TGFbeta receptor signaling pathway; regulation of transforming growth factor beta receptor signalling pathway
Parent terms: is a regulation of transmembrane receptor protein serine/threonine kinase signaling pathway; is a regulation of cellular response to transforming growth factor beta stimulus
Regulates: regulates transforming growth factor beta receptor signaling pathway
Child terms with annotated genes: positive regulation of transforming growth factor beta receptor signaling pathway (32); negative regulation of transforming growth factor beta receptor signaling pathway (119)
